Organism: Mus musculus
Source: Mouse Genome Informatics, Mammalian Phenotype annotations of single-gene genotypes

Genes whose perturbation gives this phenotype (21):
- Apc (APC, WNT signaling pathway regulator): Apc<tm3Mmt>/Apc<tm3Mmt> PMID:12645927
- Bmp4 (bone morphogenetic protein 4): Bmp4<tm1Blh>/Bmp4<tm1Blh> PMID:12361961
- Cc2d2a (coiled-coil and C2 domain containing 2A): Cc2d2a<tm1Asw>/Cc2d2a<tm1Asw> PMID:24947469
- Cep20 (centrosomal protein 20): Cep20<tm1.1(KOMP)Vlcg>/Cep20<tm1.1(KOMP)Vlcg> PMID:33686659
- Cimap3 (ciliary microtubule associated protein 3): Cimap3<tm1.1Heli>/Cimap3<+> PMID:20643351
- Dll1 (delta like canonical Notch ligand 1): Dll1<tm1Gos>/Dll1<tm1Gos> PMID:12441287
- Dnaaf2 (dynein, axonemal assembly factor 2): Dnaaf2<tm1.1(KOMP)Vlcg>/Dnaaf2<tm1.1(KOMP)Vlcg> PMID:31107948
- Dnah11 (dynein, axonemal, heavy chain 11): Dnah11<tm1Ssp>/Dnah11<tm1Ssp> PMID:10556073; Dnah11<tm1Bknr>/Dnah11<tm1Bknr> PMID:12859898
- Foxj1 (forkhead box J1): Foxj1<tm1Slb>/Foxj1<tm1Slb> PMID:22357932
- Invs (inversin): Invs<inv>/Invs<inv> PMID:10549278
- Kif3a (kinesin family member 3A): Kif3a<tm1Gsn>/Kif3a<tm1Gsn> PMID:10220415
- Lhx1 (LIM homeobox protein 1): Lhx1<tm1Bhr>/Lhx1<tm1Bhr> PMID:7700351
- Nodal (nodal growth differentiation factor): Nodal<tm1Mku>/Nodal<tm1.1Mku> PMID:11311163; Nodal<tm1Rob>/Nodal<tm2Rob> PMID:12091315
- Noto (notochord homeobox): Noto<tm1Gos>/Noto<tm1Gos> PMID:22357932; Noto<tm2.1(Foxj1)Gos>/Noto<tm2.1(Foxj1)Gos> PMID:22357932
- Otx2 (orthodenticle homeobox 2): Otx2<tm1Pas>/Otx2<tm1Pas> PMID:7588062
- Pierce1 (piercer of microtubule wall 1): Pierce1<Gt(OST3440)Lex>/Pierce1<Gt(OST3440)Lex> PMID:27305836
- Pkd2 (polycystin 2, transient receptor potential cation channel): Pkd2<tm2Som>/Pkd2<tm2Som> PMID:12859898; Pkd2<tm1Sia>/Pkd2<tm1Sia> PMID:23357539
- Plpp3 (phospholipid phosphatase 3): Plpp3<tm1Stw>/Plpp3<tm1Stw> PMID:12925589
- Sufu (SUFU negative regulator of hedgehog signaling): Sufu<tm1Aeb>/Sufu<tm1Aeb> PMID:16155214
- Zic2 (zinc finger protein of the cerebellum 2): Zic2<Ku>/Zic2<Ku> PMID:18617531
- Zic3 (zinc finger protein of the cerebellum 3): Zic3<tm1Bca>/Y PMID:23303524

Further genes annotated to more specific terms (98):
- 2310011J03Rik (RIKEN cDNA 2310011J03 gene)
- 2700049A03Rik (RIKEN cDNA 2700049A03 gene)
- Actr8 (ARP8 actin-related protein 8)
- Amn (amnionless)
- Ap2s1 (adaptor-related protein complex 2, sigma 1 subunit)
- Atmin (ATM interactor)
- B4gat1 (beta-1,4-glucuronyltransferase 1)
- B9d1 (B9 protein domain 1)
- Bcs1l (BCS1 homolog, ubiquinol-cytochrome c reductase complex chaperone)
- Bicc1 (BicC family RNA binding protein 1)
- Borcs6 (BLOC-1 related complex subunit 6)
- C2cd3 (C2 calcium-dependent domain containing 3)
- Casc3 (exon junction complex subunit)
- Ccdc40 (coiled-coil domain containing 40)
- Ccdc59 (coiled-coil domain containing 59)
- Cenpo (centromere protein O)
- Clpx (caseinolytic mitochondrial matrix peptidase chaperone subunit)
- Clxn (calaxin)
- Cpap (centrosome assembly and centriole elongation protein)
- Ddx59 (DEAD box helicase 59)
- Dolk (dolichol kinase)
- Dync2h1 (dynein cytoplasmic 2 heavy chain 1)
- Dync2li1 (dynein cytoplasmic 2 light intermediate chain 1)
- Dynll1 (dynein light chain LC8-type 1)
- Eipr1 (EARP complex and GARP complex interacting protein 1)
- Elof1 (ELF1 homolog, elongation factor 1)
- Eomes (eomesodermin)
- Fastkd5 (FAST kinase domains 5)
- Fgf8 (fibroblast growth factor 8)
- Foxa2 (forkhead box A2)
- Foxh1 (forkhead box H1)
- Glrx3 (glutaredoxin 3)
- gpg1
- gpg3
- Hars2 (histidyl-tRNA synthetase 2)
- Hlcs (holocarboxylase synthetase (biotin- [propriony-Coenzyme A-carboxylase (ATP-hydrolysing)] ligase))
- Htt (huntingtin)
- Ift122 (intraflagellar transport 122)
- Ift172 (intraflagellar transport 172)
- Ift38 (intraflagellar transport 38)
- Ift46 (intraflagellar transport 46)
- Ift54 (intraflagellar transport 54)
- Ift56 (intraflagellar transport 56)
- Ift57 (intraflagellar transport 57)
- Ift88 (intraflagellar transport 88)
- Intu (inturned planar cell polarity protein)
- Ipo11 (importin 11)
- Isca1 (iron-sulfur cluster assembly 1)
- Kif3b (kinesin family member 3B)
- Lefty2 (left-right determination factor 2)
- Lztfl1 (leucine zipper transcription factor-like 1)
- Mars2 (methionine-tRNA synthetase 2 (mitochondrial))
- Mbd4 (methyl-CpG binding domain protein 4)
- Mixl1 (Mix paired-like homeobox)
- Mks1 (MKS transition zone complex subunit 1)
- Mob4 (MOB family member 4, phocein)
- Mrpl22 (mitochondrial ribosomal protein L22)
- Mrpl3 (mitochondrial ribosomal protein L3)
- Mrpl44 (mitochondrial ribosomal protein L44)
- Mrps18c (mitochondrial ribosomal protein S18C)
- Mrps22 (mitochondrial ribosomal protein S22)
- Mtpap (mitochondrial poly(A) polymerase)
- Mtx2 (metaxin 2)
- Nars2 (asparaginyl-tRNA synthetase 2 (mitochondrial)(putative))
- Ndufa11 (NADH:ubiquinone oxidoreductase subunit A11)
- Ndufa9 (NADH:ubiquinone oxidoreductase subunit A9)
- Ndufs8 (NADH:ubiquinone oxidoreductase core subunit S8)
- Nsd1 (nuclear receptor-binding SET-domain protein 1)
- Pibf1 (progesterone immunomodulatory binding factor 1)
- Pkm (pyruvate kinase, muscle)
- Pofut2 (protein O-fucosyltransferase 2)
- Ppp1r35 (protein phosphatase 1, regulatory subunit 35)
- Rab11a (RAB11A, member RAS oncogene family)
- Rfx3 (regulatory factor X, 3 (influences HLA class II expression))
- Rps6ka6 (ribosomal protein S6 kinase A6)
- Sall4 (spalt like transcription factor 4)
- Sdhaf2 (succinate dehydrogenase complex assembly factor 2)
- Ska2 (spindle and kinetochore associated complex subunit 2)
- Smad2 (SMAD family member 2)
- Sptssa (serine palmitoyltransferase, small subunit A)
- Strn3 (striatin, calmodulin binding protein 3)
- T (brachyury, T-box transcription factor T)
- Taf13 (TATA-box binding protein associated factor 13)
- Tbx6 (T-box 6)
- Tctn1 (tectonic family member 1)
- Tctn2 (tectonic family member 2)
- Timm22 (translocase of inner mitochondrial membrane 22)
- Tmem67 (transmembrane protein 67)
- Tomm70a (translocase of outer mitochondrial membrane 70A)
- Tpk1 (thiamine pyrophosphokinase)
- Trit1 (tRNA isopentenyltransferase 1)
- Ttbk2 (tau tubulin kinase 2)
- Ube2m (ubiquitin-conjugating enzyme E2M)
- Washc4 (WASH complex subunit 4)
- Wdr25 (WD repeat domain 25)
- Wdr35 (WD repeat domain 35)
- Wnt3 (WNT family member 3)
- Ylpm1 (YLP motif containing 1)

Phenotype: abnormal primitive node morphology
any structural anomaly of the regional thickening of cells at the rostral tip of the vertebrate primitive streak through which gastrulating cells migrate anteriorly to form tissues in the future head and neck; this region organizes the formation of the three embryonic layers and establishes the longitudinal axis and the polarity of the embryo
Identifier: MP:0004066
Synonyms: abnormal embryonic node morphology; abnormal primitive knot morphology; abnormal prochordal knot morphology
Parent terms: is a abnormal primitive streak morphology
Child terms with annotated genes: abnormal motile primary cilium morphology (46); absent primitive node (65)
